Organism: Homo sapiens
Source: Harmonizome dataset DrugBank Drug Targets
Set type: drug
Association: protein-drug associations by manual literature curation
Measurement: association by literature curation

Genes (26):
ABCB11, ABCC1, ABCC2, ABCC3, CHRNA4, CHRNA7, CYP1A1, CYP1B1, CYP2A6, CYP2B6, CYP2C18, CYP2E1, CYP3A7, CYP4A11, CYP4B1, GABRA1, GRIA2, GRIK2, GRIN1, GRIN2A, GRIN2B, GRIN2C, GRIN2D, GRIN3A, GRIN3B,
SLCO2A1

Gene set: Phenobarbital
A member of the class of barbiturates, the structure of which is that of barbituric acid substituted at C-5 by ethyl and phenyl groups. (Chemical Entities of Biological Interest Ontology, CHEBI_8069)
Link: http://www.drugbank.ca/drugs/DB01174
